Mercury Poisoning
Mus musculus, Rat Genome Database disease ontology annotations

Poisoning that results from chronic or acute ingestion, injection, inhalation, or skin absorption of MERCURY or MERCURY COMPOUNDS.

Identifier: DOID:9003709
Synonyms: Mercury Poisonings
Parent terms: is a Poisoning
Child terms with annotated genes: Mercury Poisoning, Nervous System (3)
Evidence codes: IEP expression pattern; ISO sequence orthology

Genes annotated directly (5):
- Apoe (apolipoprotein E): ISO from CTD PMID:16891999
- Gpx3 (glutathione peroxidase 3): ISO PMID:25975991
- Icam1 (intercellular adhesion molecule 1): ISO PMID:20508868
- Gpx1 (glutathione peroxidase 1): IEP PMID:18758054
- Nqo1 (NAD(P)H dehydrogenase, quinone 1): treatment, ISO PMID:28498799

Further genes annotated to more specific terms (3):
- Ctsb (cathepsin B)
- Jun (Jun proto-oncogene, AP-1 transcription factor subunit)
- S100b (S100 protein, beta polypeptide, neural)
